Organism: Homo sapiens
Source: Enrichr library Rummagene transcription factors
Set type: gene sets mined from supplementary tables of open-access papers
Resource: https://rummagene.com/

Genes (14):
- PIK3C2G (phosphatidylinositol-4-phosphate 3-kinase catalytic subunit type 2 gamma)
- PLCG1 (phospholipase C gamma 1)
- PIK3C2B (phosphatidylinositol-4-phosphate 3-kinase catalytic subunit type 2 beta)
- PMS1 (PMS1 homolog 1, mismatch repair system component)
- PIK3R1 (phosphoinositide-3-kinase regulatory subunit 1)
- PDGFRA (platelet derived growth factor receptor alpha)
- PARP1 (poly(ADP-ribose) polymerase 1)
- PPM1D (protein phosphatase, Mg2+/Mn2+ dependent 1D)
- PIK3R2 (phosphoinositide-3-kinase regulatory subunit 2)
- POT1 (protection of telomeres 1)
- POLR2A (RNA polymerase II subunit A)
- POLE (DNA polymerase epsilon, catalytic subunit)
- PRKAR1A (protein kinase cAMP-dependent type I regulatory subunit alpha)
- PIK3CA (phosphatidylinositol-4,5-bisphosphate 3-kinase catalytic subunit alpha)

Gene set: PMC8018001-BPA-31-20-s003.docx-0-OTX2 OTX2
Study: PMC8018001
